Organism: Saccharomyces cerevisiae
Source: YeastEnrichr library GO Molecular Function 2018
Set type: genes annotated to a Gene Ontology molecular function

Genes (136):
- AKL1 (serine/threonine protein kinase AKL1)
- ALK1 (protein kinase ALK1)
- ALK2 (protein kinase ALK2)
- ARK1 (serine/threonine protein kinase ARK1)
- ATG1 (serine/threonine protein kinase ATG1)
- BCK1 (mitogen-activated protein kinase kinase kinase BCK1)
- BUB1 (protein kinase BUB1)
- BUD32 (serine/threonine protein kinase BUD32)
- CAF120 (Caf120p)
- CAK1 (cyclin-dependent protein kinase-activating kinase CAK1)
- CBK1 (serine/threonine protein kinase CBK1)
- CDC15 (serine/threonine protein kinase CDC15)
- CDC28 (cyclin-dependent serine/threonine-protein kinase CDC28)
- CDC5 (polo kinase CDC5)
- CDC7 (serine/threonine protein kinase CDC7)
- CHK1 (serine/threonine protein kinase CHK1)
- CKA1 (casein kinase 2 catalytic subunit CKA1)
- CKA2 (casein kinase 2 catalytic subunit CKA2)
- CLA4 (serine/threonine protein kinase CLA4)
- CLB1 (B-type cyclin CLB1)
- CLB2 (B-type cyclin CLB2)
- CLB3 (B-type cyclin CLB3)
- CLB4 (B-type cyclin CLB4)
- CLB5 (B-type cyclin CLB5)
- CLB6 (B-type cyclin CLB6)
- CLN1 (cyclin CLN1)
- CLN2 (cyclin CLN2)
- CLN3 (cyclin CLN3)
- CMK1 (calmodulin-dependent protein kinase CMK1)
- CMK2 (calmodulin-dependent protein kinase CMK2)
- COQ8 (protein kinase COQ8)
- CTK1 (cyclin-dependent serine/threonine protein kinase CTK1)
- DBF2 (serine/threonine-protein kinase DBF2)
- DBF20 (serine/threonine-protein kinase DBF20)
- DUN1 (serine/threonine protein kinase DUN1)
- ELM1 (serine/threonine protein kinase ELM1)
- ENV7 (putative serine/threonine protein kinase ENV7)
- FMP48 (protein kinase FMP48)
- FPK1 (serine/threonine protein kinase FPK1)
- FRK1 (protein kinase FRK1)
- FUS3 (mitogen-activated serine/threonine-protein kinase FUS3)
- GCN2 (serine/threonine-protein kinase GCN2)
- GIN4 (protein kinase GIN4)
- HAL5 (protein kinase HAL5)
- HRK1 (putative serine/threonine protein kinase HRK1)
- HRR25 (serine/threonine protein kinase HRR25)
- HSL1 (protein kinase HSL1)
- HYM1 (Hym1p)
- IKS1 (protein kinase IKS1)
- IME2 (protein kinase IME2)
- IPL1 (aurora kinase)
- IRE1 (bifunctional endoribonuclease/protein kinase IRE1)
- ISR1 (putative protein kinase ISR1)
- KCC4 (serine/threonine protein kinase)
- KIC1 (putative serine/threonine protein kinase KIC1)
- KIN1 (serine/threonine protein kinase KIN1)
- KIN2 (serine/threonine protein kinase KIN2)
- KIN28 (TFIIH complex serine/threonine-protein kinase subunit KIN28)
- KIN3 (serine/threonine protein kinase KIN3)
- KIN4 (putative serine/threonine protein kinase KIN4)
- KIN82 (putative serine/threonine protein kinase KIN82)
- KKQ8 (putative serine/threonine protein kinase KKQ8)
- KNS1 (serine/threonine protein kinase KNS1)
- KSP1 (putative serine/threonine protein kinase KSP1)
- KSS1 (mitogen-activated serine/threonine-protein kinase KSS1)
- MAD3 (Mad3p)
- MCK1 (serine/threonine/tyrosine protein kinase MCK1)
- MEC1 (protein kinase MEC1)
- MEK1 (serine/threonine protein kinase MEK1)
- MKK1 (mitogen-activated protein kinase kinase MKK1)
- MKK2 (putative mitogen-activated protein kinase kinase MKK2)
- MPS1 (serine/threonine/tyrosine protein kinase MPS1)
- MRK1 (putative serine/threonine protein kinase MRK1)
- NNK1 (protein kinase NNK1)
- NPR1 (serine/threonine protein kinase NPR1)
- PBS2 (mitogen-activated protein kinase kinase PBS2)
- PHO85 (cyclin-dependent serine/threonine-protein kinase PHO85)
- PKC1 (protein kinase C)
- PKH1 (serine/threonine protein kinase PKH1)
- PKH2 (serine/threonine protein kinase PKH2)
- PKH3 (protein kinase PKH3)
- PKP1 (protein kinase PKP1)
- PKP2 (protein kinase PKP2)
- PRK1 (serine/threonine protein kinase PRK1)
- PRR1 (serine/threonine protein kinase PRR1)
- PRR2 (serine/threonine protein kinase PRR2)
- PSK1 (serine/threonine protein kinase PSK1)
- PSK2 (serine/threonine protein kinase PSK2)
- PTK1 (putative serine/threonine protein kinase PTK1)
- PTK2 (protein kinase PTK2)
- RAD53 (serine/threonine/tyrosine protein kinase RAD53)
- RCK1 (putative serine/threonine protein kinase RCK1)
- RCK2 (serine/threonine protein kinase RCK2)
- RIM11 (serine/threonine protein kinase RIM11)
- RIM15 (protein kinase RIM15)
- RIO1 (protein kinase RIO1)
- RIO2 (protein kinase RIO2)
- RTK1 (putative serine/threonine protein kinase RTK1)
- SAK1 (serine/threonine protein kinase SAK1)
- SAT4 (serine/threonine protein kinase SAT4)
- SCH9 (serine/threonine protein kinase SCH9)
- SKG3 (Skg3p)
- SKM1 (putative serine/threonine protein kinase SKM1)
- SKS1 (putative serine/threonine protein kinase SKS1)
- SKY1 (serine/threonine protein kinase SKY1)
- SLN1 (histidine kinase)
- SLT2 (mitogen-activated serine/threonine-protein kinase SLT2)
- SNF1 (AMP-activated serine/threonine-protein kinase catalytic subunit SNF1)
- SPS1 (putative serine/threonine protein kinase SPS1)
- SSK2 (mitogen-activated protein kinase kinase kinase SSK2)
- SSK22 (mitogen-activated protein kinase kinase kinase SSK22)
- SSN3 (cyclin-dependent serine/threonine protein kinase SSN3)
- STE11 (mitogen-activated protein kinase kinase kinase STE11)
- STE20 (mitogen-activated protein kinase kinase kinase kinase STE20)
- STE7 (mitogen-activated protein kinase kinase STE7)
- SWE1 (tyrosine protein kinase SWE1)
- TDA1 (protein kinase TDA1)
- TEL1 (DNA-binding protein kinase TEL1)
- TOR1 (phosphatidylinositol kinase-related protein kinase TOR1)
- TOR2 (phosphatidylinositol kinase-related protein kinase TOR2)
- TOS3 (serine/threonine protein kinase TOS3)
- TPK1 (cAMP-dependent protein kinase catalytic subunit TPK1)
- TPK2 (cAMP-dependent protein kinase catalytic subunit TPK2)
- TPK3 (cAMP-dependent protein kinase catalytic subunit TPK3)
- VHS1 (putative serine/threonine protein kinase VHS1)
- VPS15 (ubiquitin-binding serine/threonine protein kinase VPS15)
- VPS34 (phosphatidylinositol 3-kinase VPS34)
- YAK1 (serine/threonine protein kinase YAK1)
- YCK1 (serine/threonine protein kinase YCK1)
- YCK2 (serine/threonine protein kinase YCK2)
- YCK3 (casein kinase YCK3)
- YGK3 (serine/threonine protein kinase YGK3)
- YPK1 (serine/threonine protein kinase YPK1)
- YPK2 (putative protein kinase YPK2)
- YPK3 (putative protein kinase YPK3)
- YPL150W (non-specific serine/threonine protein kinase)

Gene list: protein kinase activity (GO:0004672)
